# immunodeficiency 35

Organism: Rattus norvegicus
Source: Alliance of Genome Resources disease annotations
Evidence codes: IEA electronic annotation

A primary immunodeficiency disease characterized by increased susceptibility to mycobacterial infection after BCG vaccination and impaired cellular responses to IL-12, IFN-alpha/beta, IL-23, and IL-10 that has material basis in homozygous or compound heterozygous mutation in the TYK2 gene on chromosome 19p13.2.

Associated genes (1):
- Tyk2 (tyrosine kinase 2): implicated via orthology, IEA based on TYK2 (Hsa)

Identifier: DOID:0111989
Synonyms: autosomal recessive HIES with atypical mycobacteriosis; autosomal recessiv HIES with atypical mycobacteriosis; Hyper-IgE Syndrome with Atypical Mycobacteriosis, Autosomal Recessive; IMD35; susceptibility to infection due to TYK2 deficiency; TYK2 Deficiency
Parent terms: is a autosomal recessive disease; is a hyper IgE syndrome; is a primary immunodeficiency disease
